KANK1 (Homo sapiens): relations recorded in curated interaction databases

KANK1 interacts with AKT1 (BioGRID) [PMID 18458160]; ARFGEF1 (IntAct/DIP) [PMID 22084092]; ARFGEF2 (DIP) [PMID 22084092]; ARRB2 (IntAct/BioGRID) [PMID 28514442, 33961781]; BAIAP2 (IntAct/HPRD) [PMID 19171758]; BCAR1 (IntAct) [PMID 28007913]; CA10 (BioGRID) [PMID 33961781]; CFTR (IntAct) [PMID 36012204]; CT45A5 (BioGRID) [PMID 33961781]; CTNNB1 (IntAct) [PMID 16968744]; DYNLL1 (IntAct/BioGRID) [PMID 20360068, 26496610, 33961781, 35271311]; DYNLL2 (BioGRID) [PMID 33961781, 35271311]; EDC3 (BioGRID) [PMID 33961781]; ENO1 (BioGRID) [PMID 22658674]; EPB41L3 (IntAct/BioGRID) [PMID 24366813]; GRK5 (BioGRID) [PMID 22952844]; GSK3A (BioGRID) [PMID 27684187]; H1-1 (IntAct/BioGRID) [PMID 30021884]; HULC (BioGRID) [PMID 32572027]; KIF21A (IntAct/DIP/BioGRID) [PMID 19559006, 22084092, 26496610]; MOV10 (BioGRID) [PMID 22658674]; MYO6 (IntAct/BioGRID) [PMID 29467281]; NDC80 (BioGRID) [PMID 34079125]; NXF1 (BioGRID) [PMID 22658674]; PIP (BioGRID) [PMID 33961781].
KANK1 interacts with PIP4K2A (IntAct/BioGRID) [PMID 28514442, 33961781]; PLCD3 (BioGRID) [PMID 33961781]; PPFIBP2 (BioGRID) [PMID 33961781]; PPP1CA (BIND/IntAct/BioGRID/HPRD) [PMID 15231748, 22321011]; PRNP (BioGRID) [PMID 36543142]; SFN (IntAct) [PMID 18458160]; SHMT2 (BioGRID) [PMID 22658674]; SYT2 (BioGRID) [PMID 33961781]; TCP10L3 (BioGRID) [PMID 33961781]; TRIM25 (BioGRID) [PMID 29117863]; TRIM67 (BioGRID) [PMID 36215168]; VIRMA (BioGRID) [PMID 29507755]; WASF2 (IntAct) [PMID 19171758]; YWHAB (IntAct/BioGRID) [PMID 18458160]; YWHAE (IntAct/BioGRID) [PMID 18458160, 31980649]; YWHAG (IntAct/BioGRID) [PMID 18458160]; YWHAH (IntAct/BioGRID) [PMID 18458160]; YWHAQ (IntAct/BioGRID) [PMID 18458160, 19559006]; YWHAZ (IntAct/BioGRID) [PMID 18458160]; ZRANB1 (BioGRID) [PMID 35944360].